Organism: Xenopus tropicalis
Source: Gene Ontology annotations
Aspect: biological process
Evidence codes: IEA electronic annotation

Genes annotated directly (2):
- cops8: acts upstream of or within, IEA
- cops7b: acts upstream of or within, IEA

GO term: COP9 signalosome assembly
The aggregation, arrangement and bonding together of a set of components to form a COP9 signalosome.
Identifier: GO:0010387
Parent terms: is a protein-containing complex assembly
